# Infarction middle cerebral artery

Organism: Homo sapiens
Source: miEAA, MNDR precursor

microRNAs (58):
- hsa-mir-18a
- hsa-mir-23b
- hsa-mir-224
- hsa-mir-122
- hsa-mir-139
- hsa-mir-92b
- hsa-mir-367
- hsa-let-7c
- hsa-mir-1228
- hsa-mir-505
- hsa-mir-28
- hsa-mir-93
- hsa-mir-328
- hsa-mir-32
- hsa-let-7d
- hsa-mir-939
- hsa-mir-15a
- hsa-mir-34c
- hsa-mir-149
- hsa-mir-330
- hsa-mir-520d
- hsa-mir-574
- hsa-mir-146a
- hsa-mir-29b-2
- hsa-mir-503
- hsa-mir-433
- hsa-mir-423
- hsa-mir-1180
- hsa-mir-195
- hsa-mir-17
- hsa-mir-362
- hsa-mir-1226
- hsa-mir-1224
- hsa-mir-30a
- hsa-mir-10b
- hsa-mir-373
- hsa-mir-21
- hsa-mir-331
- hsa-mir-125b-1
- hsa-mir-106b
- hsa-mir-27b
- hsa-mir-490
- hsa-mir-654
- hsa-mir-668
- hsa-mir-485
- hsa-mir-518c
- hsa-mir-708
- hsa-mir-339
- hsa-mir-532
- hsa-mir-18b
- hsa-mir-498
- hsa-mir-1225
- hsa-mir-150
- hsa-mir-299
- hsa-mir-193b
- hsa-mir-675
- hsa-mir-885
- hsa-mir-1207
